Organism: Danio rerio
Source: Gene Ontology annotations
Aspect: molecular function
Evidence codes: IBA biological aspect of ancestor; IEA electronic annotation; ISS sequence or structural similarity

Genes annotated directly (1):
- naxd (NAD(P)HX dehydratase): enables, IEA; ISS; IBA

GO term: ATP-dependent NAD(P)H-hydrate dehydratase activity
Catalysis of the reaction: (6S)-6beta-hydroxy-1,4,5,6-tetrahydronicotinamide adenine dinucleotide + ATP = ADP + H+ + NAD(P)H + phosphate.
Identifier: GO:0047453
Synonyms: ATP-dependent H(4)NAD(P)OH dehydratase activity; ATP-dependent H4NAD(P)OH dehydratase activity
Parent terms: is a hydro-lyase activity
